Organism: Homo sapiens
Source: DisGeNET, curated associations
Class: Disease or Syndrome

Associated genes (54):
- CCL2 (C-C motif chemokine ligand 2): score 0.51; CTD; 1 papers
- CASP1 (caspase 1): score 0.31; CTD; 1 papers
- IFNG (interferon gamma): score 0.31; CTD; 1 papers
- IL6 (interleukin 6): score 0.31; CTD; 1 papers
- IL17A (interleukin 17A): score 0.31; CTD; 1 papers
- CXCL9 (C-X-C motif chemokine ligand 9): score 0.31; CTD; 1 papers
- CCL17 (C-C motif chemokine ligand 17): score 0.31; CTD; 1 papers
- ABCF1 (ATP binding cassette subfamily F member 1): score 0.30; CTD; 1 papers
- PARP1 (poly(ADP-ribose) polymerase 1): score 0.30; CTD; 1 papers
- AGT (angiotensinogen): score 0.30; CTD; 1 papers
- AHR (aryl hydrocarbon receptor): score 0.30; CTD; 1 papers
- CD40LG (CD40 ligand): score 0.30; CTD; 1 papers
- CCR1 (C-C motif chemokine receptor 1): score 0.30; CTD; 1 papers
- CCR6 (C-C motif chemokine receptor 6): score 0.30; CTD; 1 papers
- CSF2 (colony stimulating factor 2): score 0.30; CTD; 1 papers
- EGR1 (early growth response 1): score 0.30; CTD; 1 papers
- CXCR3 (C-X-C motif chemokine receptor 3): score 0.30; CTD; 1 papers
- CXCL1 (C-X-C motif chemokine ligand 1): score 0.30; CTD; 1 papers
- HMOX1 (heme oxygenase 1): score 0.30; CTD; 1 papers
- IKBKB (inhibitor of nuclear factor kappa B kinase subunit beta): score 0.30; CTD; 1 papers
- IL1B (interleukin 1 beta): score 0.30; CTD; 1 papers
- IL1R1 (interleukin 1 receptor type 1): score 0.30; CTD; 1 papers
- IL2RB (interleukin 2 receptor subunit beta): score 0.30; CTD; 1 papers
- IL4 (interleukin 4): score 0.30; CTD; 1 papers
- IL5RA (interleukin 5 receptor subunit alpha): score 0.30; CTD; 1 papers
- IL6ST (interleukin 6 cytokine family signal transducer): score 0.30; CTD; 1 papers
- CXCR2 (C-X-C motif chemokine receptor 2): score 0.30; CTD; 1 papers
- IL13 (interleukin 13): score 0.30; CTD; 1 papers
- IL18 (interleukin 18): score 0.30; CTD; 1 papers
- ITGB2 (integrin subunit beta 2): score 0.30; CTD; 1 papers
- MYD88 (MYD88 innate immune signal transduction adaptor): score 0.30; CTD; 1 papers
- MYLK (myosin light chain kinase): score 0.30; CTD; 1 papers
- PF4 (platelet factor 4): score 0.30; CTD; 1 papers
- POMC (proopiomelanocortin): score 0.30; CTD; 1 papers
- CCL4 (C-C motif chemokine ligand 4): score 0.30; CTD; 1 papers
- CCL7 (C-C motif chemokine ligand 7): score 0.30; CTD; 1 papers
- CCL8 (C-C motif chemokine ligand 8): score 0.30; CTD; 1 papers
- CCL11 (C-C motif chemokine ligand 11): score 0.30; CTD; 1 papers
- CCL19 (C-C motif chemokine ligand 19): score 0.30; CTD; 1 papers
- CCL20 (C-C motif chemokine ligand 20): score 0.30; CTD; 1 papers
- CCL24 (C-C motif chemokine ligand 24): score 0.30; CTD; 1 papers
- CXCL5 (C-X-C motif chemokine ligand 5): score 0.30; CTD; 1 papers
- CX3CL1 (C-X3-C motif chemokine ligand 1): score 0.30; CTD; 1 papers
- SPP1 (secreted phosphoprotein 1): score 0.30; CTD; 1 papers
- TGFB1 (transforming growth factor beta 1): score 0.30; CTD; 1 papers
- TLR4 (toll like receptor 4): score 0.30; CTD; 1 papers
- TNF (tumor necrosis factor): score 0.30; CTD; 2 papers
- TNFRSF1A (TNF receptor superfamily member 1A): score 0.30; CTD; 1 papers
- TNFRSF1B (TNF receptor superfamily member 1B): score 0.30; CTD; 1 papers
- IL1R2 (interleukin 1 receptor type 2): score 0.30; CTD; 1 papers
- CCR9 (C-C motif chemokine receptor 9): score 0.30; CTD; 1 papers
- SIRT1 (sirtuin 1): score 0.30; CTD; 1 papers
- IL33 (interleukin 33): score 0.30; CTD; 1 papers
- CCR2 (C-C motif chemokine receptor 2): score 0.30; CTD; 1 papers

Disease: Lobar Pneumonia
UMLS: C0032300
